Organism: Homo sapiens
Source: Alliance of Genome Resources disease annotations
Evidence codes: IAGP association of genotype and phenotype

Associated genes (1):
- CDC45 (cell division cycle 45): implicated, IAGP

Disease: Meier-Gorlin syndrome 7
A Meier-Gorlin syndrome that has material basis in homozygous or compound heterozygous mutation in the CDC45 gene on chromosome 22q11.
Identifier: DOID:0080518
Synonyms: CDC45-RELATED CONDITION; MGORS7
Parent terms: is a autosomal recessive disease; is a Meier-Gorlin syndrome
